Phenotype: RNA accumulation: increased (sirolimus)
Species: Saccharomyces cerevisiae S288C
Database: Saccharomyces Genome Database phenotype annotations
Parent terms: is a RNA accumulation: increased

Genes whose perturbation gives this phenotype (1):
- IFH1 (Ifh1p): overexpression, classical genetics, rapamycin mediated downregulation of ribosomal protein genes is prevented; sirolimus is rapamycin PMID:15620355
